Organism: Homo sapiens
Source: Enrichr library CCLE Proteomics 2020
Set type: proteins with high abundance in a cell line or tissue by mass spectrometry
Resource: https://portals.broadinstitute.org/ccle

Genes (454):
AARSD1, AASDH, ABHD5, ABL2, ABRAXAS1, ACAT1, ACCS, ACHE, ACY3, ADAT1, ADAT3, ADH1C, ADH7, ADISSP, AHCY, AHSA1, AJUBA, AKT1S1, AMPD1, AMT, ANKRD16, ANKRD18B, ANKS1A, APOA2, ARHGEF1,
ARPP21, ASB6, ASNSD1, ATG4C, ATG5, ATG9B, ATIC, ATP7B, BABAM1, BHMT2, BICRA, BLTP3A, BLVRA, BPIFB1, BPNT1, C14orf93, C4orf33, CA3, CADPS2, CAMK1D, CAMKK1, CAPN8, CAPNS1, CARD11, CARD9,
CBS, CCAR2, CCDC112, CCDC149, CCDC43, CCDC91, CCDC97, CCSER1, CD69, CDPF1, CEP120, CEP41, CEP85L, CHMP1A, CHMP2A, CHMP3, CHMP4B, CLIP1, CNOT7, CNTLN, COPS7B, COPS8, CPAP, CPLX1, CPNE7,
CRACR2A, CRIP1, CRIP2, CSDE1, CSGALNACT1, CTDP1, CTSC, CTU1, CTU2, CX3CL1, DACH2, DCAF11, DCAF17, DCDC1, DCLK1, DCLK3, DCN, DCPS, DDHD1, DENND11, DESI1, DESI2, DHRS11, DLG3, DOCK3,
DPY19L3, DSTN, DTNA, DTWD2, DTYMK, DYNLT1, EEF1A1P5, EEF1B2, EEF1D, EIF1AX, EIF2B3, EIF2D, EIF4E, EIF6, ELN, ENOPH1, ENOSF1, ENOX2, ENTPD3, EOLA2, ERBB2, ERBB4, ERCC8, EYA1, FAM133A,
FAM133B, FAM185A, FAM50B, FBRSL1, FBXO10, FBXO46, FER1L6, FHIT, FKBP1A, FLJ22184, FTL, G6PD, GAK, GAPDH, GAPDHS, GEMIN2, GEMIN8, GGA1, GGA3, GNPDA2, GPALPP1, GPATCH1, GPHN, GPR155, GRB7,
GRWD1, GSK3A, GSR, GSTA2, GSTA5, GSTM1, GSTP1, HAUS3, HAUS4, HECW2, HIBADH, HIBCH, HMBS, HOMER1, HS3ST1, HSPBP1, HYPK, IFRD1, ILRUN, IMPDH2, INSM1, IP6K1, IPO4, IQCN, IQSEC2,
IRAG2, IRAK1, IRF3, IRGQ, ITFG2, ITPA, ITPKC, JPH3, KIAA0319, KIAA1549, KIF3B, KLC4, KLHL13, KPNA5, L1TD1, LAMB4, LCORL, LCP1, LIPC, LMBR1, LMOD1, LNX1, LRMDA, LRRC31, LRRC40,
LRRIQ1, LRRK2, LSM6, LZTS3, MACROD2, MAGEA9, MARK1, MB, MCTP1, MDP1, ME1, MEMO1, METAP1, METTL21A, METTL25, MEX3A, MIEN1, MKRN1, MKRN3, MLF2, MNT, MTHFD1, MTRF1, MVB12A, MYL9,
NAA10, NAA50, NAF1, NAP1L5, NAT14, NEK3, NFKBIA, NME2, NOAZFP, NOCT, NOL4L, NOSIP, NR0B1, NRAS, NSFL1C, NSMAF, NT5C2, NUDT3, NUDT9, NXT2, OTC, PAFAH1B3, PAX1, PAX9, PCGF3,
PCTP, PDCD2L, PDCD5, PDSS2, PER2, PEX5, PFN2, PGAP3, PGD, PHKA1, PIGW, PLCB1, PLTP, PM20D2, PNKP, POLR1F, POTEI, PPFIA3, PPIA, PPIL1, PPM1K, PPP1R12C, PPP1R14B, PPP1R37, PPP1R7,
PPP2CB, PPP2R1A, PPP2R2A, PPP2R2B, PPP4R4, PPP5C, PRDX1, PRDX4, PRKCH, PRKD2, PRKG2, PRMT1, PRPS1, PRPS2, PRSS21, PSMA5, PSMC3, PSMC4, PSMC5, PSMC6, PSMD10, PSMF1, PSMG3, PSMG4, PSPH,
PTGR2, PTMA, PTPRH, PUDP, R3HDM1, RAB19, RAB28, RAB3GAP1, RACK1, RAP1GAP, RAP1GDS1, RASEF, RBM12, RBM41, RFFL, RFX3, RGS17, RHEB, RINL, RIOK1, RIOK3, RIT1, RNF214, RNFT2, ROS1,
RPE, RPIA, RPS28, RPTN, RWDD4, SACK1E, SAE1, SAMD12, SBDS, SCEL, SCNN1A, SEPTIN2, SESTD1, SGMS2, SH2B1, SH2D3A, SH2D5, SH3GL1, SH3YL1, SIGLEC5, SIKE1, SIX2, SLC19A2, SLC25A37, SLC35B4,
SLC36A4, SLC4A11, SLC60A2, SLFN13, SLITRK5, SMAD4, SMAP1, SNCB, SORBS2, SOX3, SOX4, SPAG1, SPAG17, SPANXC, SPART, SPATA13, SPECC1L, SPHK1, SPIN3, SPIRE1, SPP1, SPRR1A, SRM, SRXN1, ST6GALNAC1,
STRADB, STRAP, STRN3, STRN4, STUB1, SYTL5, TAB1, TAB3, TALDO1, TBC1D4, TCN1, TDP2, TEPSIN, TES, TFF3, TMEM184A, TOB2, TOMM40, TRADD, TRAF6, TRAPPC13, TRAPPC2, TRAPPC6B, TRIM24, TRIM33,
TRIM8, TRIML2, TRIP4, TRIP6, TRMT61A, TSEN15, TSG101, TULP4, TUSC2, TXNRD1, UBA2, UBE2H, UBE2K, UBE2M, UBL4A, UBOX5, UBQLN3, UBQLN4, UBXN4, UCHL1, UCHL3, UCK1, UCK2, UFC1, ULBP1,
UPK1B, UPK3BL1, USP38, UVSSA, VPS36, VPS37C, VPS4A, VSIG2, VSTM2L, WDR37, WDSUB1, WIPF2, XIAP, ZFP36, ZNF444, ZNF524, ZNF579, ZNF580, ZNF587B, ZNF593, ZNF616, ZNF622, ZNF777, ZNF865, ZNG1B,
ZNRF1, ZPR1, ZSCAN29, ZSCAN31

Gene set: NCIH2170 LUNG TenPx12
